Organism: Homo sapiens
Source: DSigDB
Evidence: text mining of abstracts

Genes named with it (3):
- ALB (albumin): PMID 23406602, 20061783, 20452919, 23810917, 24504053, 24376962
- CYREN (cell cycle regulator of NHEJ): PMID 23741167, 22580861, 21412027, 24482719, 20583988, 23349178
- PTH (parathyroid hormone): PMID 21566751, 21897897, 20224881, 23482497, 23330456, 24019667

Compound: TECHNETIUM
